# SMAD1 (SMAD family member 1) (part 1 of 6)

Organism: Homo sapiens
Source: GTRD 20.06
Method: at least one ChIP-seq meta-cluster of the factor in the promoter, -1000 to +100 bp from the transcription start site

Bound genes (17217):
5S_rRNA, AAAS, AACS, AADACP1, AADAT, AAGAB, AAK1, AAMDC, AAMP, AANAT, AAR2, AARS1, AARS2, AARSD1, AASDH, AASDHPPT, AASS, AATF, ABAT, ABCA1, ABCA10, ABCA11P, ABCA13, ABCA15P, ABCA17P,
ABCA3, ABCA4, ABCA5, ABCA7, ABCB1, ABCB10, ABCB6, ABCB7, ABCB8, ABCB9, ABCC1, ABCC10, ABCC11, ABCC12, ABCC3, ABCC4, ABCC5, ABCC5-AS1, ABCD1, ABCD3, ABCD4, ABCE1, ABCF1, ABCF2, ABCF3,
ABCG1, ABCG2, ABHD10, ABHD11, ABHD12, ABHD12B, ABHD13, ABHD14B, ABHD16A, ABHD16B, ABHD17A, ABHD17B, ABHD17C, ABHD18, ABHD2, ABHD4, ABHD5, ABHD8, ABI1, ABI2, ABI3, ABITRAM, ABL1, ABL2, ABLIM1,
ABLIM2, ABLIM3, ABO, ABR, ABRACL, ABRAXAS1, ABRAXAS2, ABT1, ABTB2, ABTB3, AC000403.1, AC001226.1, AC002091.1, AC002310.2, AC002310.4, AC002456.1, AC002470.1, AC003101.2, AC003988.1, AC003991.1, AC004053.1, AC004054.1, AC004069.1, AC004147.1, AC004156.1,
AC004160.1, AC004233.1, AC004233.2, AC004233.3, AC004471.1, AC004542.1, AC004584.1, AC004597.1, AC004702.1, AC004771.4, AC004803.1, AC004817.3, AC004825.2, AC004832.4, AC004839.2, AC004895.1, AC004908.2, AC005162.2, AC005224.1, AC005225.2, AC005229.4, AC005256.1, AC005280.1, AC005288.1, AC005332.1,
AC005332.4, AC005342.1, AC005342.2, AC005381.1, AC005394.1, AC005486.1, AC005520.5, AC005523.1, AC005540.1, AC005592.1, AC005614.1, AC005632.3, AC005696.1, AC005736.2, AC005740.4, AC005779.2, AC005786.2, AC005828.3, AC005828.4, AC005837.4, AC005920.1, AC005920.4, AC005972.1, AC005972.3, AC006116.9,
AC006238.1, AC006435.1, AC006449.6, AC006483.2, AC006511.4, AC006547.2, AC006581.1, AC006960.3, AC006974.1, AC007014.2, AC007029.1, AC007100.1, AC007250.1, AC007336.2, AC007347.1, AC007349.1, AC007463.1, AC007513.1, AC007601.2, AC007663.3, AC007728.3, AC007834.1, AC007849.1, AC007879.3, AC007881.2,
AC007881.3, AC007922.1, AC007923.4, AC007950.2, AC007953.1, AC007991.3, AC007998.4, AC008050.1, AC008060.2, AC008280.3, AC008438.2, AC008443.4, AC008494.3, AC008522.1, AC008572.1, AC008608.2, AC008622.2, AC008641.1, AC008676.1, AC008686.1, AC008731.1, AC008734.2, AC008735.2, AC008738.1, AC008738.2,
AC008741.1, AC008763.1, AC008764.3, AC008764.6, AC008799.2, AC008871.1, AC008875.1, AC008897.2, AC009055.2, AC009061.1, AC009063.1, AC009086.2, AC009093.2, AC009093.4, AC009120.4, AC009126.1, AC009127.1, AC009133.4, AC009148.1, AC009163.7, AC009229.3, AC009271.1, AC009320.1, AC009403.2, AC009478.1,
AC009495.3, AC009509.2, AC009522.1, AC009560.1, AC009570.1, AC009630.2, AC009743.1, AC009779.5, AC009812.1, AC009831.1, AC009950.1, AC009951.5, AC009961.1, AC009970.1, AC010198.1, AC010201.1, AC010205.1, AC010271.2, AC010319.3, AC010319.5, AC010327.5, AC010333.3, AC010336.1, AC010487.3, AC010504.1,
AC010519.1, AC010547.2, AC010632.1, AC010654.1, AC010737.1, AC010745.4, AC010761.2, AC010761.5, AC010761.6, AC010894.3, AC010976.1, AC010997.3, AC010997.5, AC011005.4, AC011352.1, AC011352.3, AC011369.1, AC011374.1, AC011445.2, AC011450.1, AC011455.1, AC011462.2, AC011466.1, AC011468.5, AC011481.1,
AC011483.1, AC011491.3, AC011498.1, AC011498.3, AC011611.2, AC011726.3, AC011731.1, AC011747.2, AC011815.1, AC011840.3, AC012081.1, AC012213.2, AC012307.1, AC012313.9, AC012358.3, AC012366.1, AC012456.2, AC012485.1, AC012506.1, AC012531.1, AC012615.1, AC013356.3, AC013394.1, AC013403.2, AC013451.2,
AC013546.1, AC013549.3, AC013565.3, AC013726.1, AC013762.1, AC015522.1, AC015631.1, AC015726.2, AC015795.1, AC015802.4, AC015802.5, AC015813.1, AC015813.4, AC015819.2, AC015849.2, AC015878.2, AC015908.4, AC015912.3, AC015967.1, AC016027.1, AC016257.1, AC016405.2, AC016526.4, AC016556.1, AC016700.3,
AC016722.3, AC016738.1, AC016745.2, AC016773.1, AC016831.1, AC016876.3, AC017002.1, AC017053.1, AC017083.1, AC017104.3, AC018450.1, AC018653.1, AC018680.1, AC018761.2, AC018761.3, AC018926.2, AC019131.1, AC019254.1, AC019254.2, AC019349.1, AC020551.1, AC020559.1, AC020659.2, AC020661.4, AC020743.3,
AC020765.2, AC020910.5, AC020978.4, AC020978.5, AC021016.3, AC021146.12, AC021549.1, AC021594.1, AC021594.2, AC021678.2, AC021979.2, AC022098.2, AC022098.4, AC022146.2, AC022182.1, AC022364.1, AC022400.4, AC022447.6, AC022509.4, AC022511.1, AC022613.2, AC022706.1, AC022784.3, AC022784.6, AC022903.1,
AC022929.2, AC023158.2, AC023300.1, AC023389.1, AC023469.2, AC023509.3, AC023813.1, AC024267.6, AC024451.4, AC024651.2, AC024909.1, AC025031.4, AC025048.1, AC025154.1, AC025165.5, AC025262.1, AC025271.3, AC025287.2, AC025287.3, AC025437.3, AC025437.4, AC025465.3, AC025580.3, AC025754.1, AC025766.1,
AC026124.2, AC026191.1, AC026202.2, AC026495.1, AC026523.1, AC026585.1, AC026688.2, AC026691.1, AC026765.2, AC026785.3, AC026803.2, AC027031.2, AC027279.2, AC027307.1, AC027343.1, AC027449.1, AC027644.3, AC027682.4, AC027796.1, AC027801.1, AC034102.3, AC034102.6, AC036222.1, AC037486.1, AC040904.1,
AC040914.1, AC044849.1, AC048341.2, AC051619.4, AC051619.6, AC051619.8, AC051649.1, AC053503.5, AC055717.2, AC063962.1, AC064801.1, AC064805.1, AC064807.3, AC064836.3, AC067750.1, AC067817.1, AC067817.2, AC067852.3, AC067930.1, AC068025.1, AC068189.1, AC068205.2, AC068389.2, AC068418.1, AC068724.1,
AC068768.1, AC068790.3, AC068790.6, AC068831.6, AC068987.2, AC069148.1, AC069185.1, AC069209.1, AC069213.1, AC072062.1, AC073050.1, AC073283.2, AC073288.2, AC073314.1, AC073333.1, AC073389.1, AC073508.3, AC073657.1, AC073842.2, AC073896.4, AC073957.1, AC073957.2, AC074032.1, AC074044.1, AC074050.2,
AC074194.1, AC074286.1, AC074327.1, AC078777.1, AC078802.1, AC078828.1, AC078846.1, AC078850.2, AC078852.2, AC078929.1, AC079305.1, AC079305.3, AC079313.2, AC079336.1, AC079610.1, AC079801.1, AC079949.1, AC079949.2, AC080013.5, AC080078.1, AC082651.4, AC083843.2, AC083880.1, AC084018.1, AC084018.2,
AC084024.1, AC084030.1, AC084036.1, AC084082.1, AC084116.1, AC084125.1, AC084346.1, AC084398.2, AC084706.1, AC084809.1, AC084864.1, AC084871.1, AC084879.2, AC087239.1, AC087257.1, AC087280.2, AC087289.1, AC087289.2, AC087292.1, AC087388.1, AC087392.5, AC087501.3, AC087521.1, AC087623.2, AC087623.3,
AC087752.3, AC090023.2, AC090115.1, AC090138.1, AC090360.1, AC090409.1, AC090506.1, AC090527.3, AC090559.2, AC090607.5, AC090630.1, AC090772.1, AC090826.2, AC090912.1, AC090922.1, AC090948.1, AC090948.2, AC090971.1, AC091062.1, AC091133.3, AC091271.1, AC091493.1, AC091563.1, AC091588.2, AC091820.2,
AC091979.2, AC092068.1, AC092117.1, AC092143.2, AC092171.4, AC092422.1, AC092431.1, AC092468.1, AC092567.1, AC092652.2, AC092675.1, AC092720.1, AC092746.1, AC092925.1, AC092944.1, AC093152.1, AC093248.1, AC093249.2, AC093424.1, AC093484.2, AC093503.1, AC093512.1, AC093523.1, AC093702.1, AC093766.1,
AC093904.1, AC095057.2, AC096536.2, AC096649.1, AC096745.2, AC096920.1, AC097358.2, AC097372.1, AC097639.1, AC098479.1, AC098614.1, AC098934.4, AC099329.1, AC099343.2, AC099508.1, AC099524.1, AC099541.1, AC099684.3, AC099811.5, AC100778.1, AC100778.2, AC100778.3, AC100791.3, AC100793.4, AC100830.2,
AC100835.1, AC100847.1, AC100871.2, AC102941.1, AC103563.2, AC103591.3, AC103702.1, AC103740.2, AC103855.3, AC103876.1, AC103925.1, AC103952.1, AC104071.1, AC104123.1, AC104129.1, AC104365.3, AC104389.2, AC104389.5, AC104461.1, AC104472.1, AC104506.1, AC104534.1, AC104564.3, AC104564.4, AC104564.5,
AC104662.2, AC104695.4, AC104758.5, AC104825.1, AC104985.1, AC105105.1, AC105105.3, AC105137.2, AC105275.2, AC105390.1, AC105935.1, AC106028.2, AC106028.4, AC106739.1, AC106789.1, AC106820.3, AC106871.1, AC107072.1, AC107294.1, AC108134.2, AC108142.1, AC108463.2, AC108752.1, AC108863.2, AC108868.2,
AC109462.1, AC109597.2, AC110011.1, AC110058.1, AC110285.5, AC110285.6, AC110769.2, AC111170.1, AC112219.2, AC112220.2, AC112236.2, AC113331.1, AC113398.2, AC114271.1, AC114401.1, AC114489.1, AC114730.1, AC114776.1, AC114803.1, AC114956.1, AC114956.3, AC115622.1, AC116021.1, AC116025.2, AC116036.2,
AC116348.3, AC116351.2, AC117394.2, AC117498.1, AC118553.1, AC118658.1, AC118755.1, AC119396.1, AC119677.1, AC120024.1, AC120498.9, AC121761.2, AC123595.2, AC123912.2, AC124067.1, AC124067.4, AC124276.1, AC124283.1, AC125494.1, AC125603.3, AC125613.1, AC126175.2, AC126696.1, AC126763.1, AC127002.2,
AC127024.2, AC127459.1, AC127496.5, AC128687.2, AC128709.1, AC128709.3, AC129492.2, AC130371.1, AC130710.1, AC131238.1, AC132872.1, AC133065.1, AC133106.1, AC133550.3, AC133552.5, AC133919.1, AC134312.6, AC134349.1, AC134772.1, AC135012.1, AC135048.3, AC135050.4, AC135050.5, AC135166.1, AC135178.2,
AC135178.4, AC135279.4, AC135371.1, AC135782.3, AC136475.5, AC136475.7, AC136628.1, AC137579.1, AC137590.2, AC137630.3, AC138123.1, AC138207.4, AC138932.5, AC139530.1, AC142472.1, AC144450.1, AC145207.2, AC145207.7, AC145285.2, AC145285.3, AC145285.6, AC211433.2, AC211476.2, AC233280.1, AC233992.1,
AC233992.3, AC239800.2, AC239868.3, AC242426.2, AC242426.3, AC243571.2, AC243585.2, AC243960.1, AC243960.3, AC244034.2, AC244035.2, AC245014.1, AC245014.3, AC245052.1, AC245140.2, AC245748.3, AC246785.3, AC254629.1, AC254633.1, ACAA1, ACAA2, ACAA2P1, ACACA, ACACB, ACAD10,
ACAD11, ACAD8, ACAD9, ACADL, ACADM, ACADS, ACADVL, ACAN, ACAP2, ACAP3, ACAT1, ACAT2, ACBD3, ACBD4, ACBD5, ACCS, ACD, ACE, ACE2, ACER3, ACIN1, ACKR1, ACKR2, ACKR3, ACLY,
ACO1, ACO2, ACOT11, ACOT12, ACOT13, ACOT7, ACOT8, ACOX1, ACOX2, ACOX3, ACOXL, ACP1, ACP2, ACP3, ACP5, ACP6, ACRBP, ACSBG2, ACSF2, ACSF3, ACSL1, ACSL3, ACSL5, ACSL6, ACSM1,
ACSM3, ACSS2, ACTA2, ACTB, ACTBL2, ACTG1, ACTG1P25, ACTL6A, ACTMAP, ACTN1, ACTN1-DT, ACTN2, ACTN3, ACTN4, ACTR10, ACTR1A, ACTR2, ACTR3, ACTR3B, ACTR3C, ACTR5, ACTR6, ACTRT3, ACVR1, ACVR1B,
ACVR2A, ACVR2B, ACY1, ACYP1, ACYP2, ADA2, ADAM10, ADAM11, ADAM12, ADAM15, ADAM17, ADAM19, ADAM22, ADAM28, ADAM29, ADAM9, ADAMDEC1, ADAMTS10, ADAMTS12, ADAMTS14, ADAMTS17, ADAMTS18, ADAMTS2, ADAMTS20, ADAMTS3,
ADAMTS6, ADAMTS7P4, ADAMTSL1, ADAMTSL2, ADAMTSL3, ADAMTSL4, ADAMTSL5, ADAP1, ADAP2, ADAR, ADARB1, ADAT1, ADAT2, ADAT3, ADCK1, ADCK5, ADCY1, ADCY2, ADCY3, ADCY4, ADCY6, ADCY6-DT, ADCY7, ADCY9, ADCYAP1R1,
ADD1, ADD2, ADD3, ADGB, ADGB-DT, ADGRA1, ADGRA3, ADGRA3P1, ADGRB3, ADGRD1, ADGRD2, ADGRE2, ADGRE3, ADGRE5, ADGRF3, ADGRG1, ADGRG2, ADGRG3, ADGRG5, ADGRG6, ADGRG7, ADGRL1, ADGRL1-AS1, ADGRL2, ADGRL4,
ADGRV1, ADH5, ADHFE1, ADIPOR1, ADIPOR2, ADISSP, ADK, ADNP, ADNP-AS1, ADO, ADORA1, ADORA3, ADPGK, ADPRH, ADPRM, ADPRS, ADRA1B, ADRA1D, ADRA2C, ADRM1, ADSL, ADSS1, ADSS2, ADTRP, AEBP2,
AEN, AF067845.5, AF111167.1, AF127936.1, AF129075.2, AF129408.1, AF213884.3, AF241728.1, AF279873.3, AFAP1, AFDN, AFF1, AFF3, AFF4, AFF4-DT, AFG1L, AFG2A, AFG2B, AFG3L1P, AFG3L2, AFMID, AFP, AFTPH, AGA, AGAP1,
AGAP2, AGAP3, AGAP4, AGBL2, AGBL3, AGBL5, AGBL5-AS1, AGER, AGFG1, AGFG2, AGGF1, AGK, AGK-DT, AGL, AGO1, AGO2, AGO3, AGO4, AGPAT1, AGPAT2, AGPAT3, AGPAT4, AGPAT5, AGPS, AGPS-DT,
AGR2, AGRN, AGT, AGTPBP1, AGTRAP, AGXT, AHCTF1, AHCY, AHCYL1, AHCYL2, AHDC1, AHI1, AHI1-DT, AHNAK, AHNAK2, AHR, AHRR, AHSA1, AHSA2P, AHSP, AIDA, AIF1, AIF1L, AIG1, AIM2,
AIMP1, AIMP2, AIP, AIRIM, AJ003147.1, AJAP1, AJUBA, AK2, AK3, AK4, AK5, AK6, AK7, AK9, AKAP1, AKAP1-DT, AKAP10, AKAP11, AKAP12, AKAP13, AKAP17A, AKAP19, AKAP2, AKAP3, AKAP7,
AKAP8, AKAP8L, AKAP9, AKIP1, AKIRIN1, AKIRIN2, AKNA, AKNAD1, AKR1A1, AKR1B1, AKR1C1, AKR1C2, AKR1D1, AKR7A2, AKT1S1, AKT2, AKT3, AL008718.2, AL008729.2, AL009181.1, AL020994.1, AL020996.1, AL020996.3, AL020997.2, AL022157.1,
AL022313.2, AL022328.3, AL023806.1, AL031123.2, AL031432.3, AL031587.4, AL031600.2, AL031665.2, AL031767.1, AL031848.1, AL031985.3, AL033528.2, AL034376.2, AL034397.2, AL034428.1, AL034548.1, AL035404.2, AL035420.3, AL035425.3, AL035701.1, AL049552.1, AL049597.2, AL049612.1, AL049775.2, AL049780.2,
AL049796.1, AL049874.3, AL078590.1, AL080276.2, AL096677.2, AL109614.1, AL109741.3, AL109811.4, AL117332.1, AL117378.2, AL118558.3, AL121820.2, AL121845.4, AL121890.3, AL121906.1, AL121985.1, AL121988.1, AL122035.2, AL122125.1, AL132711.1, AL132801.1, AL133240.1, AL133243.3, AL133330.1, AL133343.1,
AL133353.1, AL133520.1, AL133551.1, AL135746.1, AL135818.1, AL135818.2, AL135905.1, AL136131.3, AL136172.1, AL136181.1, AL136295.7, AL136301.1, AL136307.1, AL136309.4, AL136361.1, AL136460.1, AL136982.7, AL137060.3, AL137802.1, AL137802.2, AL137856.1, AL138686.1, AL138760.1, AL138762.1, AL138767.1,
AL138831.1, AL138831.2, AL138885.2, AL138895.1, AL138966.2, AL138995.1, AL139099.4, AL139120.1, AL139161.1, AL139286.2, AL139288.1, AL139384.2, AL139412.1, AL139420.2, AL139424.1, AL139807.1, AL157392.5, AL157762.1, AL157813.1, AL157888.1, AL158071.4, AL158147.1, AL158151.3, AL158152.2, AL158211.2,
AL158211.3, AL158817.1, AL158832.1, AL158835.2, AL158847.1, AL160006.1, AL160290.1, AL160291.1, AL160411.1, AL161668.1, AL161669.3, AL161729.1, AL161756.1, AL161757.2, AL161785.3, AL161891.1, AL161937.1, AL162171.1, AL162231.2, AL162258.2, AL162311.3, AL162386.2, AL162412.1, AL162591.2, AL162595.2,
AL353622.2, AL353708.1, AL353708.3, AL353732.1, AL353747.2, AL353771.1, AL353801.1, AL353803.4, AL353803.5, AL354811.1, AL354821.1, AL354892.1, AL355001.2, AL355073.1, AL355075.3, AL355297.2, AL355303.1, AL355490.2, AL355803.1, AL356017.1, AL356310.1, AL356414.1, AL356441.1, AL356488.2, AL356489.1,
AL356859.1, AL357033.3, AL357314.1, AL358472.4, AL358473.1, AL358613.2, AL358933.1, AL359258.2, AL359397.1, AL359636.1, AL359636.2, AL359693.1, AL359710.1, AL359711.2, AL359878.1, AL359915.1, AL359979.1, AL360012.1, AL360182.2, AL360268.1, AL365295.1, AL365356.4, AL365436.2, AL390066.1, AL391069.3,
AL391262.1, AL391863.2, AL392023.1, AL392046.1, AL392086.1, AL392172.1, AL442128.2, AL445190.1, AL445490.1, AL449266.1, AL449423.1, AL450344.3, AL450468.1, AL450468.2, AL450992.1, AL451070.1, AL451085.1, AL451137.2, AL512288.1, AL512444.1, AL512506.1, AL512598.1, AL513122.2, AL513211.1, AL513314.1,
AL513320.1, AL513324.1, AL583859.1, AL590133.1, AL590705.1, AL590787.1, AL590822.1, AL590867.1, AL591222.1, AL592071.1, AL592166.1, AL592295.4, AL592430.2, AL592431.1, AL592431.2, AL596094.1, AL606537.1, AL627171.1, AL645608.1, AL645924.1, AL645939.4, AL645941.1, AL645941.3, AL662844.4, AL663074.1,
AL669970.2, AL672277.1, AL683813.1, AL683887.1, AL691403.2, AL691482.3, AL731577.1, AL731577.2, AL807740.1, ALAD, ALAS1, ALDH1A1, ALDH1A2, ALDH1B1, ALDH1L1, ALDH1L2, ALDH3A2, ALDH3B1, ALDH4A1, ALDH5A1, ALDH7A1, ALDH9A1, ALDOA, ALG10, ALG10B,
ALG11, ALG12, ALG13, ALG1L11P, ALG1L2, ALG2, ALG3, ALG5, ALG6, ALG8, ALG9, ALK, ALKAL2, ALKBH1, ALKBH2, ALKBH3, ALKBH4, ALKBH5, ALKBH6, ALKBH7, ALKBH8, ALMS1, ALOX5AP, ALOXE3, ALPK1,
ALPK2, ALPK2-AS1, ALPL, ALYREF, AMACR, AMANZI, AMD1, AMDHD2, AMER3, AMFR, AMHR2, AMIGO1, AMIGO2, AMMECR1, AMN1, AMN1-AS1, AMOTL1, AMOTL2, AMPD2, AMPD3, AMPH, AMZ2, AMZ2P1, ANAPC1, ANAPC10,
ANAPC11, ANAPC13, ANAPC15, ANAPC16, ANAPC4, ANAPC5, ANAPC7, ANG, ANGEL1, ANGPT1, ANGPT2, ANGPT4, ANGPTL1, ANGPTL2, ANGPTL4, ANGPTL6, ANK1, ANK2, ANK3, ANKDD1B, ANKEF1, ANKFY1, ANKH, ANKHD1, ANKHD1-DT,
ANKHD1-EIF4EBP3, ANKIB1, ANKLE2, ANKMY1, ANKMY2, ANKRA2, ANKRD1, ANKRD10, ANKRD11, ANKRD11-AS2, ANKRD12, ANKRD13A, ANKRD13B, ANKRD13C, ANKRD13C-DT, ANKRD13D, ANKRD16, ANKRD17, ANKRD17-DT, ANKRD18B, ANKRD19P, ANKRD2, ANKRD20A5P, ANKRD22, ANKRD23,
ANKRD24, ANKRD26, ANKRD28, ANKRD31, ANKRD33B, ANKRD34A, ANKRD34C-AS1, ANKRD36, ANKRD36B, ANKRD37, ANKRD39, ANKRD40, ANKRD42, ANKRD42-DT, ANKRD44, ANKRD46, ANKRD49, ANKRD50, ANKRD52, ANKRD53, ANKRD54, ANKRD55, ANKRD6, ANKRD63, ANKS1B,
ANKS3, ANKS6, ANKUB1, ANKZF1, ANO1, ANO10, ANO2, ANO3, ANO4, ANO6, ANO7, ANO8, ANP32A, ANP32B, ANP32E, ANPEP, ANTKMT, ANTXR1, ANTXR2, ANXA1, ANXA11, ANXA2, ANXA2R, ANXA2R-AS1, ANXA3,
ANXA4, ANXA5, ANXA6, ANXA7, AOAH, AOC1, AOPEP, AOX1, AOX2P, AP000470.1, AP000547.3, AP000640.1, AP000692.2, AP000757.2, AP000769.2, AP000781.1, AP000786.1, AP000808.1, AP000842.1, AP000864.1, AP000892.1, AP000894.4, AP000911.1, AP000936.1, AP000944.1,
AP001062.2, AP001099.1, AP001107.3, AP001107.5, AP001160.2, AP001160.3, AP001178.1, AP001180.2, AP001189.5, AP001267.2, AP001267.4, AP001269.4, AP001363.2, AP001412.1, AP001432.1, AP001437.1, AP001496.1, AP001781.1, AP001922.6, AP001972.4, AP002358.1, AP002478.2, AP002802.1, AP002807.1, AP002815.1,
AP002856.2, AP002856.3, AP003031.1, AP003064.1, AP003064.2, AP003068.1, AP003119.1, AP003119.3, AP003354.2, AP003385.3, AP003392.4, AP003419.2, AP003419.3, AP003476.1, AP003498.1, AP003555.1, AP003555.2, AP003680.1, AP003717.1, AP003969.1, AP004609.1, AP004609.3, AP005131.2, AP005137.2, AP005202.1,
AP005264.4, AP005273.1, AP005329.3, AP005899.1, AP006287.2, AP006295.1, AP006621.1, AP1AR, AP1B1, AP1G1, AP1G2, AP1M1, AP1S1, AP1S2, AP1S3, AP2A1, AP2A2, AP2B1, AP2M1, AP2S1, AP3B1, AP3M1, AP3M2, AP3S1, AP3S2,
AP4B1, AP4E1, AP4M1, AP4S1, AP5B1, AP5M1, AP5S1, AP5Z1, APAF1, APBA1, APBA2, APBB1, APBB1IP, APBB2, APBB3, APC, APC2, APCDD1, APEH, APELA, APEX1, APEX2, APH1A, APH1B, API5,
APIP, APLF, APLNR, APLP1, APLP2, APMAP, APOBEC1, APOBEC3A, APOBEC3B-AS1, APOBEC3C, APOBEC3D, APOBEC3H, APOBR, APOC1, APOC2, APOD, APOL3, APOL4, APOL6, APOLD1, APOM, APOO, APOOL, APP, APP-DT,
APPBP2, APPL1, APPL2, APRT, APTR, APTX, AQP1, AQP10, AQP3, AQP4-AS1, AQP6, AQP7, AQP8, AQR, ARAP1, ARAP2, ARAP2-AS1, ARAP3, ARB2A, ARCN1, AREG, AREL1, ARF1, ARF3, ARF4,
ARF5, ARF6, ARFGAP2, ARFGAP3, ARFGEF1, ARFGEF1-DT, ARFGEF2, ARFGEF3, ARFIP1, ARFIP2, ARFRP1, ARG2, ARHGAP1, ARHGAP10, ARHGAP11A, ARHGAP11B-DT, ARHGAP12, ARHGAP15, ARHGAP17, ARHGAP18, ARHGAP20, ARHGAP21, ARHGAP22, ARHGAP23, ARHGAP24,
ARHGAP25, ARHGAP26, ARHGAP27, ARHGAP27P1-BPTFP1-KPNA2P3, ARHGAP28, ARHGAP29-AS1, ARHGAP30, ARHGAP31, ARHGAP31-AS1, ARHGAP32, ARHGAP33, ARHGAP4, ARHGAP40, ARHGAP42, ARHGAP45, ARHGAP5, ARHGAP6, ARHGAP9, ARHGDIA, ARHGDIB, ARHGEF1, ARHGEF10, ARHGEF10L, ARHGEF11, ARHGEF12,
ARHGEF15, ARHGEF16, ARHGEF17, ARHGEF18, ARHGEF19, ARHGEF2, ARHGEF2-AS2, ARHGEF26, ARHGEF26-AS1, ARHGEF28, ARHGEF3, ARHGEF33, ARHGEF37, ARHGEF4, ARHGEF4-AS1, ARHGEF40, ARHGEF6, ARHGEF7, ARHGEF9, ARID1A, ARID1B, ARID2, ARID3A, ARID3B, ARID4A,
ARID4B, ARID5A, ARID5B, ARIH1, ARIH2, ARIH2OS, ARK2N, ARL1, ARL10, ARL11, ARL14EP, ARL15, ARL16, ARL2, ARL2-SNX15, ARL2BP, ARL3, ARL4A, ARL4D, ARL5A, ARL5B, ARL5C, ARL6, ARL6IP1, ARL6IP4,
ARL6IP5, ARL6IP6, ARL8A, ARL8B, ARMC1, ARMC10, ARMC12, ARMC5, ARMC6, ARMC7, ARMC8, ARMC9, ARMCX3, ARMCX4, ARMH1, ARMH3, ARMH4, ARNT, ARNT2, ARNT2-AS3, ARPC1B, ARPC2, ARPC3, ARPC4, ARPC4-TTLL3,
ARPC5, ARPC5L, ARPP19, ARPP21, ARRB1, ARRB2, ARRDC1-AS1, ARRDC2, ARRDC3, ARRDC3-AS1, ARRDC4, ARSA, ARSF, ARSG, ARSJ, ARSK, ART3, ART4, ART5, ARTN, ARV1, ARVCF, ASAH1, ASAH2B, ASAP1,
ASAP2, ASAP3, ASB1, ASB13, ASB16-AS1, ASB2, ASB5, ASB6, ASB7, ASB8, ASCC1, ASCC2, ASCC3, ASF1A, ASF1B, ASGR2, ASH1L, ASH1L-AS1, ASH2L, ASIC1, ASIC2, ASIC4, ASL, ASNS, ASNSD1,
ASPH, ASPHD2, ASPNAT, ASPSCR1, ASRGL1, ASS1, ASTE1, ASTL, ASXL1, ASXL2, ASXL3, ATAD1, ATAD2, ATAD2B, ATAD3A, ATAD3B, ATAD5, ATE1, ATF1, ATF2, ATF3, ATF4, ATF5, ATF6, ATF6-DT,
ATF6B, ATF7, ATF7-NPFF, ATF7IP, ATF7IP2, ATG10, ATG101, ATG12, ATG13, ATG14, ATG16L2, ATG3, ATG4A, ATG4B, ATG4C, ATG4D, ATG5, ATG7, ATG9A, ATG9B, ATIC, ATL1, ATL2, ATL3, ATM,
ATN1, ATOH1, ATOH8, ATOSA, ATOSB, ATOX1, ATP10B, ATP11A, ATP11B, ATP11C, ATP13A1, ATP13A2, ATP13A3, ATP13A4, ATP1A1, ATP1A1-AS1, ATP1A4, ATP1B1, ATP1B2, ATP1B3, ATP23, ATP2A1, ATP2A1-AS1, ATP2A2, ATP2A3,
ATP2B1, ATP2B1-AS1, ATP2B4, ATP2C1, ATP5F1A, ATP5F1B, ATP5F1C, ATP5F1D, ATP5F1E, ATP5IF1, ATP5MC1, ATP5MC2, ATP5MC3, ATP5ME, ATP5MF, ATP5MF-PTCD1, ATP5MJ, ATP5MK, ATP5PB, ATP5PD, ATP5PDP1, ATP5PF, ATP5PO, ATP6AP1, ATP6AP2,
ATP6V0A1, ATP6V0A2, ATP6V0B, ATP6V0CP3, ATP6V0D1, ATP6V0D1-DT, ATP6V0E1, ATP6V0E2, ATP6V0E2-AS1, ATP6V1A, ATP6V1B2, ATP6V1D, ATP6V1E1, ATP6V1FP2, ATP6V1G1, ATP6V1G2, ATP6V1G2-DDX39B, ATP6V1H, ATP7A, ATP7B, ATP8A1, ATP8A2, ATP8B1-AS1, ATP8B2, ATP8B3,
ATP8B4, ATP9B, ATPAF1, ATPAF2, ATPSCKMT, ATR, ATRAID, ATRN, ATXN1, ATXN10, ATXN1L, ATXN2, ATXN2-AS, ATXN2L, ATXN7, ATXN7L1, ATXN7L2, ATXN7L3, ATXN7L3-AS1, ATXN7L3B, AUH, AUNIP, AUP1, AURKA, AURKAIP1,
AURKB, AUTS2, AVIL, AVP, AVPI1, AVPR1A, AXDND1, AXIN1, AXL, AZI2, AZIN1, AZU1, B2M, B3GALNT2, B3GALT1-AS1, B3GALT4, B3GALT6, B3GALT9, B3GAT3, B3GLCT, B3GNT2, B3GNT3, B3GNT4, B3GNT5, B3GNT7,
B3GNT8, B4GALNT2, B4GALT1, B4GALT3, B4GALT4, B4GALT5, B4GALT7, B4GAT1, B4GAT1-DT, B9D1, B9D2, BAALC, BABAM2, BACC1, BACH2, BAG1, BAG2, BAG3, BAG4, BAG5, BAG6, BAHCC1, BAHD1, BAIAP2, BAIAP2-DT,
BAIAP2L1, BAMBI, BANCR, BANF1, BANK1, BANP, BAP1, BARD1, BARHL1, BASP1, BATF, BATF2, BATF3, BAX, BAZ1A, BAZ1A-AS1, BAZ1B, BAZ2A, BAZ2B, BAZ2B-AS1, BBC3, BBIP1, BBOF1, BBS1, BBS10,
BBS12, BBS4, BBS5, BBS9, BBX, BCAN-AS2, BCAP29, BCAP31, BCAR3, BCAS2, BCAS3, BCAS4, BCAT1, BCAT2, BCCIP, BCDIN3D, BCDIN3D-AS1, BCHE, BCKDHA, BCKDHB, BCKDK, BCL10, BCL11A, BCL2, BCL2A1,
BCL2L1, BCL2L11, BCL2L12, BCL2L13, BCL2L14, BCL2L2, BCL2L2-PABPN1, BCL3, BCL6, BCL7B, BCL7C, BCL9, BCL9L, BCLAF1, BCO1, BCO2, BCOR, BCORL1, BCR, BCRP2, BCRP7, BCRP8, BCS1L, BCYRN1, BDH2,
BDNF-AS, BDP1, BECN1, BEGAIN, BEND3, BEND6, BEST1, BEST3, BET1, BET1L, BEX1, BEX2, BEX4, BFAR, BFSP1, BFSP2, BFSP2-AS1, BHLHE40, BHLHE40-AS1, BICC1, BICD1, BICD2, BICDL1, BICDL2, BICRA,
BICRA-AS2, BICRAL, BID, BIN1, BIN2, BIN3, BIRC2, BIRC3, BIRC5, BIRC6, BIVM, BKGD, BLACAT1, BLCAP, BLM, BLMH, BLNK, BLOC1S1, BLOC1S2, BLOC1S3, BLOC1S4, BLOC1S5, BLOC1S5-TXNDC5, BLOC1S6, BLTP1,
BLTP2, BLTP3A, BLTP3B, BLTP3B-DT, BLVRA, BMERB1, BMF, BMI1, BMP1, BMP2, BMP2K, BMP2K-DT, BMP4, BMP5, BMP7, BMP8B, BMPER, BMPR1A, BMPR1B, BMPR2, BMS1, BMS1P4, BMS1P4-AGAP5, BMX, BNC2,
BNIP1, BNIP2, BNIP3, BNIP3L, BOD1, BOD1L1, BOLA1, BOLA3, BOLA3-DT, BORA, BORCS5, BORCS8, BPGM, BPHL, BPI, BPIFB4, BPIFC, BPNT2, BPTF, BRAF, BRAP, BRAT1, BRCA1, BRCA2, BRD10,
BRD2, BRD3, BRD3OS, BRD4, BRD7, BRD8, BRF1, BRF2, BRI3, BRI3BP, BRINP2, BRIP1, BRIX1, BRK1, BRME1, BRMS1L, BROX, BRPF1, BRPF3, BRWD1, BSCL2, BSG, BSN, BSN-DT, BST1,
BST2, BTAF1, BTBD1, BTBD10, BTBD18, BTBD19, BTBD2, BTBD3, BTBD6, BTBD7, BTD, BTF3, BTF3L4, BTG1, BTG2, BTG2-DT, BTG3, BTG3-AS1, BTK, BTN2A2, BTN2A3P, BTN3A1, BTN3A3, BTNL12P, BTRC,
BUB1, BUB1B, BUB3, BUD13, BUD13-DT, BUD23, BUD31, BX119904.2, BX284668.6, BX323046.1, BYSL, BZW1, BZW2, C10orf105, C10orf143, C10orf55, C10orf67, C10orf67-AS1, C10orf88, C10orf88B, C10orf90, C10orf95-AS1, C11orf21, C11orf24, C11orf42,
C11orf52, C11orf58, C11orf65, C11orf68, C11orf71, C11orf86, C11orf96, C11orf98, C12orf57, C12orf60, C12orf75, C12orf75-AS1, C12orf76, C14orf119, C14orf39, C14orf93, C15orf61, C16orf46, C16orf54, C16orf86, C16orf95, C16orf95-DT, C17orf113, C17orf114, C17orf58,
C17orf67, C17orf75, C18orf32, C18orf54, C19orf12, C19orf25, C19orf38, C19orf47, C19orf48P, C19orf53, C19orf73, C19orf81, C1GALT1, C1GALT1C1, C1orf105, C1orf122, C1orf141, C1orf159, C1orf162, C1orf174, C1orf21, C1orf21-DT, C1orf216, C1orf220, C1orf50,
C1orf52, C1orf53, C1orf74, C1QB, C1QBP, C1QL4, C1QTNF1, C1QTNF1-AS1, C1QTNF3, C1QTNF6, C1R, C1RL, C1RL-AS1, C1S, C2, C20orf141, C20orf203, C20orf96, C21orf58, C21orf91, C22orf39, C22orf42, C22orf46P, C2CD2, C2CD2L,
C2CD3, C2CD5, C2orf15, C2orf42, C2orf68, C2orf69, C2orf76, C2orf92, C3, C3AR1, C3orf18, C3orf36, C3orf38, C3orf49, C3orf52, C3orf80, C3orf86P, C4BPB, C4orf33, C4orf36, C4orf46, C5, C5AR1, C5AR2, C5orf15,
C5orf22, C5orf24, C5orf34, C5orf47, C5orf63, C6orf120, C6orf132, C6orf136, C6orf141, C6orf47, C6orf52, C6orf62, C6orf89, C7, C7orf25, C8G, C8orf33, C8orf34, C8orf44, C8orf58, C8orf76, C8orf82, C8orf88, C9, C9orf163,
C9orf40, C9orf43, C9orf72, C9orf78, C9orf85, CA1, CA11, CA12, CA13, CA2, CA5B, CA8, CAB39, CAB39L, CABCOCO1, CABIN1, CABLES1, CABP1, CACFD1, CACHD1, CACNA1A, CACNA1D, CACNA1H, CACNA1I, CACNA2D1,
CACNA2D4, CACNB1, CACNB2, CACNB3, CACNG8, CACTIN, CACUL1, CACYBP, CAD, CADM2, CADPS2, CAGE1, CALB1, CALCOCO2, CALCR, CALCRL, CALD1, CALHM5, CALHM6, CALM1, CALM2, CALM3, CALML4, CALML6, CALR,
CALU, CAMK1D, CAMK2G, CAMK4, CAMKK1, CAMKK2, CAMKMT, CAMKV, CAMLG, CAMP, CAMSAP2, CAMSAP3, CAMTA1, CAMTA2, CAND1, CANT1, CANX, CAP1, CAP2, CAPG, CAPN1, CAPN1-AS1, CAPN10, CAPN14, CAPN15,
CAPN7, CAPNS1, CAPRIN1, CAPRIN2, CAPS2, CAPZA1, CAPZA2, CAPZB, CARD10, CARD19, CARD8, CARF, CARHSP1, CARHSP1-DT, CARM1, CARMIL1, CARMIL2, CARMIL3, CARNMT1, CARS1, CARS2, CASC11, CASC18, CASC2, CASC3,
CASD1, CASK, CASKIN2, CASP1, CASP10, CASP2, CASP3, CASP4, CASP5, CASP6, CASP8, CASP8AP2, CASP9, CASS4, CAST, CASTOR1, CASTOR3P, CASZ1, CAT, CATIP, CATIP-AS1, CATSPER1, CATSPER2P1, CATSPER4, CATSPERD,
CATSPERG, CAV1, CAV2, CAV2-DT, CAVIN1, CAVIN2, CAVIN3, CBARP, CBFA2T2, CBFA2T3, CBFB, CBL, CBLL1, CBLL1-AS1, CBLN1, CBLN3, CBR3-AS1, CBR4, CBX1, CBX2, CBX3, CBX3P2, CBX4, CBX5, CBX6,
CBX7, CBX8, CC2D1A, CC2D1B, CC2D2A, CC2D2B, CCAR2, CCBE1, CCDC106, CCDC107, CCDC110, CCDC112, CCDC116, CCDC117, CCDC12, CCDC121, CCDC124, CCDC125, CCDC126, CCDC127, CCDC13, CCDC134, CCDC136, CCDC137, CCDC137P1,
CCDC138, CCDC14, CCDC140, CCDC142, CCDC144CP, CCDC144NL, CCDC146-AS1, CCDC148, CCDC149, CCDC15, CCDC150, CCDC159, CCDC162P, CCDC163, CCDC169, CCDC169-SOHLH2, CCDC170, CCDC171, CCDC174, CCDC175, CCDC177, CCDC178, CCDC18, CCDC186, CCDC191,
CCDC192, CCDC194, CCDC196, CCDC24, CCDC25, CCDC28B, CCDC30, CCDC32, CCDC33, CCDC33-AS1, CCDC34, CCDC39-AS1, CCDC43, CCDC47, CCDC51, CCDC57, CCDC59, CCDC6, CCDC61, CCDC63, CCDC66, CCDC68, CCDC69, CCDC7, CCDC71,
CCDC71L, CCDC77, CCDC78, CCDC8, CCDC80, CCDC82, CCDC83, CCDC85A, CCDC85C, CCDC86, CCDC86P2, CCDC88A, CCDC88B, CCDC88C, CCDC88C-DT, CCDC9, CCDC90B, CCDC91, CCDC92, CCDC92B, CCDC97, CCDC9B, CCER2, CCHCR1, CCL1,
CCL16, CCL2, CCL22, CCL23, CCL24, CCL26, CCL27, CCL28, CCL3, CCL3-AS1, CCL3L3, CCL4, CCL4L2, CCL5, CCL7, CCM2, CCM2L, CCN1, CCN2, CCN3, CCN5, CCNA2, CCNB1, CCNB1IP1, CCNB2,
CCNB2P1, CCNB3, CCNC, CCND2, CCND3, CCNDBP1, CCNE2, CCNF, CCNG1, CCNG2, CCNG2P1, CCNH, CCNI, CCNI2, CCNJ, CCNJL, CCNK, CCNL1, CCNL2, CCNO, CCNO-DT, CCNT1, CCNT2, CCNY, CCNYL1,
CCPG1, CCR1, CCR2, CCR3, CCR4, CCR5, CCR5AS, CCR7, CCRL2, CCS, CCSAP, CCSER2, CCT2, CCT3, CCT4, CCT5, CCT6A, CCT6B, CCT6P1, CCT6P3, CCT7, CCT8, CCZ1P1, CD101, CD101-AS1,
CD109-AS1, CD151, CD160, CD163, CD164, CD180, CD19, CD1C, CD1D, CD2, CD200R1L, CD207, CD22, CD226, CD24, CD244, CD274, CD276, CD2AP, CD2BP2, CD300A, CD300C, CD300LB, CD300LD, CD300LF,
CD300LG, CD320, CD33, CD34, CD36, CD37, CD3D, CD4, CD40, CD44, CD46, CD46P1, CD47, CD48, CD52, CD53, CD55, CD58, CD59, CD6, CD63, CD63-AS1, CD68, CD69, CD70,
CD74, CD79B, CD80, CD82, CD83, CD84, CD86, CD8A, CD93, CD96, CD99, CD99L2, CD99P1, CDADC1, CDC123, CDC14A, CDC14B, CDC16, CDC20, CDC20-DT, CDC20B, CDC23, CDC25A, CDC25C, CDC26
